# branch elongation involved in ureteric bud branching

Organism: Danio rerio
Source: Gene Ontology annotations
Aspect: biological process
Evidence codes: ISS sequence or structural similarity

The growth of a branch of the ureteric bud along its axis.

Genes annotated directly (1):
- fgf1a (fibroblast growth factor 1a): involved in, ISS

Identifier: GO:0060681
Parent terms: is a branch elongation of an epithelium; part of branching involved in ureteric bud morphogenesis; part of ureteric bud elongation
